Gene list: RPL34
Species: Homo sapiens
Database: Enrichr library huMAP
Set type: proteins that physically interact with the named protein or belong to its complex
Resource: http://proteincomplexes.org/

Genes (23):
RPL14 RPS27A RPL26L1 RPL21 FAU RPL37 RPL27A RPL13 RPS8 RPL3 RPL36AL RPS27 RPS25 RPL30 RPS21 EBNA1BP2 RPS15 RPS3A RPS3 RPS20 RPS9 RPL39 RPS15A
